Gene list: Calcinosis
Species: Homo sapiens
Database: Harmonizome dataset DisGeNET Gene-Phenotype Associations
Description: A calcium metabolism disease that is the result of the formation of calcium deposits in any soft tissue. (Human Disease Ontology, DOID_182)
Link: https://www.disgenet.org/browser/0/1/0/C0006663
Set type: phenotype
Association: gene-phenotype associations curated from genetic association studies
Measurement: genetic association by data aggregation from genome-wide association and other genetic association studies

Genes (52):
- LBR (lamin B receptor)
- PYCARD (PYD and CARD domain containing)
- SLC20A2 (solute carrier family 20 member 2)
- MGP (matrix Gla protein)
- COL18A1 (collagen type XVIII alpha 1 chain)
- FCGR1A (Fc gamma receptor Ia)
- PDGFRB (platelet derived growth factor receptor beta)
- ITGB2 (integrin subunit beta 2)
- MMP9 (matrix metallopeptidase 9)
- GALNT3 (polypeptide N-acetylgalactosaminyltransferase 3)
- GEMIN4 (gem nuclear organelle associated protein 4)
- GNAS (GNAS complex locus)
- CCL2 (C-C motif chemokine ligand 2)
- LMNA (lamin A/C)
- TGFB1 (transforming growth factor beta 1)
- COL1A1 (collagen type I alpha 1 chain)
- JAK2 (Janus kinase 2)
- AHSG (alpha 2-HS glycoprotein)
- LCN2 (lipocalin 2)
- AGXT (alanine--glyoxylate aminotransferase)
- IL1B (interleukin 1 beta)
- NOTCH1 (notch receptor 1)
- SAMD9 (sterile alpha motif domain containing 9)
- DMD (dystrophin)
- KL (klotho)
- TIMP2 (TIMP metallopeptidase inhibitor 2)
- BGLAP (bone gamma-carboxyglutamate protein)
- RIPK3 (receptor interacting serine/threonine kinase 3)
- IL18 (interleukin 18)
- CASR (calcium sensing receptor)
- CASP3 (caspase 3)
- LY86 (lymphocyte antigen 86)
- XPR1 (xenotropic and polytropic retrovirus receptor 1)
- CTC1 (CST telomere replication complex component 1)
- SLC22A6 (solute carrier family 22 member 6)
- ITGB1 (integrin subunit beta 1)
- EPO (erythropoietin)
- LSP1 (lymphocyte specific protein 1)
- SPP1 (secreted phosphoprotein 1)
- FGF23 (fibroblast growth factor 23)
- MMP2 (matrix metallopeptidase 2)
- TP53 (tumor protein p53)
- PTPN6 (protein tyrosine phosphatase non-receptor type 6)
- C6 (complement C6)
- SPN (sialophorin)
- ALPL (alkaline phosphatase, biomineralization associated)
- TNNI1 (troponin I1, slow skeletal type)
- PDGFB (platelet derived growth factor subunit B)
- SNAI2 (snail family transcriptional repressor 2)
- POMC (proopiomelanocortin)
- TIMP1 (TIMP metallopeptidase inhibitor 1)
- ZMPSTE24 (zinc metallopeptidase STE24)
